# central nervous system formation

Organism: Macaca mulatta
Source: Gene Ontology annotations
Aspect: biological process
Evidence codes: IEA electronic annotation

The process that gives rise to the central nervous system. This process pertains to the initial formation of a structure from unspecified parts. The central nervous system is the core nervous system that serves an integrating and coordinating function. In vertebrates it consists of the brain, spinal cord and spinal nerves. In those invertebrates with a central nervous system it typically consists of a brain, cerebral ganglia and a nerve cord.

Genes annotated directly (2):
- TIGD5 (tigger transposable element derived 5): involved in, IEA
- SPTBN1 (spectrin beta, non-erythrocytic 1): involved in, IEA

Identifier: GO:0021556
Parent terms: is a anatomical structure formation involved in morphogenesis; part of central nervous system morphogenesis
